hepatosplenic schistosomiasis
Mus musculus, Rat Genome Database disease ontology annotations

Hepatosplenic schistosomiasis refers to the major complication of chronic infection with Schistosoma mansoni, S japonicum and S mekongi, schistosomal portal hypertension. It is usually associated with enlargement of the liver and spleen, and reversible hepatosplenomegaly may occur in early infections. It is a chronic complication, which develops as a consequence of inflammatory response.

Identifier: DOID:9006550
Synonyms: HSS
Parent terms: is a schistosomiasis; is a splenic disease; is a Parasitic Liver Diseases
Evidence codes: IEP expression pattern; IMP mutant phenotype; ISO sequence orthology

Genes annotated directly (5):
- Cd209a (CD209a antigen): IEP PMID:24729611; IMP PMID:29386115
- Mir146 (microRNA 146): IEP PMID:25051829; IEP PMID:25116007; IEP PMID:27780686
- Cd209b (CD209b antigen): IMP PMID:18981244
- Serpinf1 (serine (or cysteine) peptidase inhibitor, clade F, member 1): ISO PMID:9038736
- Krt18 (keratin 18): disease progression, IEP PMID:21357724
